microRNA set: Dhcr7
Species: Mus musculus
Database: miEAA, miRTarBase mature

microRNAs (2):
mmu-miR-26a-5p mmu-miR-34b-5p
